# positive regulation of anterior head development

Organism: Bos taurus
Source: Gene Ontology annotations
Aspect: biological process
Evidence codes: IEA electronic annotation

Any process that activates or increases the frequency, rate or extent of anterior head development.

Genes annotated directly (1):
- SSBP3 (single stranded DNA binding protein 3): involved in, IEA

Identifier: GO:2000744
Parent terms: is a positive regulation of developmental process; is a regulation of anterior head development
Regulates: positively regulates anterior head development
